# NMNAT1

Organism: Homo sapiens
Source: Enrichr library BioPlex 2017
Set type: proteins that physically interact with the named protein or belong to its complex
Resource: http://bioplex.hms.harvard.edu/

Genes (20):
STAU1, NOP53, RRP8, PPAN, NPM1, ZC3HAV1, DGCR8, RNASE1, KNOP1, H1-1, RPL30, H1-4, RBM4B, ZNF512, PLEKHO1, CDCA4, ZC3H3, PCYT1A, GPATCH4, WDR46
